Organism: Homo sapiens
Source: Enrichr library DisGeNET
Set type: genes associated with a disease
Resource: https://www.disgenet.org

Genes (13):
- FLNA (filamin A)
- PAX8 (paired box 8)
- SLC25A1 (solute carrier family 25 member 1)
- SLC18A2 (solute carrier family 18 member A2)
- GSTP1 (glutathione S-transferase pi 1)
- TRPV4 (transient receptor potential cation channel subfamily V member 4)
- SLC52A3 (solute carrier family 52 member 3)
- PLEC (plectin)
- SCARF2 (scavenger receptor class F member 2)
- SCN4A (sodium voltage-gated channel alpha subunit 4)
- TSPYL1 (TSPY like 1)
- SLC5A7 (solute carrier family 5 member 7)
- IL4 (interleukin 4)

Gene set: Stridor
